# GOBP_POSITIVE_REGULATION_OF_ORGANIC_ACID_TRANSPORT

Organism: Homo sapiens
Source: MSigDB 2026.2.Hs, GO biological process

positive regulation of organic acid transport

Members (35):
ABAT ABCB11 ACE2 ACSL1 ACSL5 ADORA2A ARL6IP1 AVP AVPR1A AVPR1B CLTRN CYP4A11 CYP4F2 DTNBP1 EDN1 FABP3 GABBR1 IL1B ITGB1 KMO MIF NTSR1 OXT P2RX4 PLA2G10
PLA2R1 RAB3GAP1 SLC12A2 SLC17A8 SLC38A3 SLC7A5 STXBP1 SYT4 TNFRSF11A TNFSF11

Exact source: GO:0032892
